Organism: Caenorhabditis elegans
Source: WormEnrichr library GO Biological Process AutoRIF
Set type: genes linked to the term through PubMed papers that mention both

Genes (73):
- set-18 (Histone-lysine N-methyltransferase set-18)
- daf-12 (Nuclear hormone receptor HR3;Nuclear hormone receptor family member daf-12)
- mes-4 (Histone-lysine N-methyltransferase mes-4)
- mes-3 (Polycomb protein mes-3)
- set-2 (Histone-lysine N-methyltransferase set-2)
- npr-3 (Neuropeptide receptor 3)
- wdr-46 (WD repeat-containing protein 46)
- rad-54.L (DNA repair and recombination protein RAD54-like)
- wdr-5.1 (WD repeat-containing protein wdr-5.1)
- mys-1 (Histone acetyltransferase Tip60 homolog)
- lin-40 (DIOX_N domain-containing protein;ELM2 domain-containing protein)
- jmjd-1.2 (JmjC domain-containing protein;Lysine-specific demethylase 7 homolog)
- daf-16 (Forkhead box protein O)
- jmjd-1.1 (JmjC domain-containing protein)
- hrde-1 (Argonaute protein hrde-1)
- htas-1 (Histone H2A)
- anmt-1 (Nicotinamide N-methyltransferase)
- wago-1 (Argonaute protein wago-1)
- lin-61 (Protein lin-61)
- utx-1 (JmjC domain-containing protein)
- egl-15 (Myoblast growth factor receptor egl-15;receptor protein-tyrosine kinase)
- lin-12 (lin-12/Notch intracellular domain)
- him-8 (C2H2-type domain-containing protein)
- fog-3 (Anti-proliferative protein domain-containing protein)
- blmp-1 (B lymphocyte-induced maturation protein 1 homolog)
- mes-2 (Histone-lysine N-methyltransferase mes-2)
- sir-2.1 (NAD-dependent protein deacetylase sir-2.1)
- dot-1.1 (Histone-lysine N-methyltransferase, H3 lysine-79 specific)
- nmad-1 (DNA N6-methyl adenine demethylase)
- daf-7 (Dauer larva development regulatory growth factor daf-7)
- mes-6 (Polycomb protein mes-6)
- jmjd-2 (Lysine-specific demethylase 4)
- lsd-1 (Lysine-specific histone demethylase)
- spr-5 (Lysine-specific histone demethylase 1)
- zfp-1 (Zinc finger protein zfp-1)
- prmt-5 (Protein arginine N-methyltransferase 5)
- spr-1 (REST corepressor spr-1)
- lin-35 (Retinoblastoma-like protein homolog lin-35)
- rad-51 (DNA repair protein RAD51 homolog)
- mys-2 (Histone acetyltransferase)
- nhr-23 (Nuclear hormone receptor family member nhr-23)
- lpr-5 (Lipocalin domain-containing protein)
- lys-9 (Glycoside hydrolase family 25 protein)
- daf-2 (Insulin-like receptor subunit beta;Protein kinase domain-containing protein;receptor protein-tyrosine kinase)
- ptr-4 (SSD domain-containing protein)
- set-16 (PHD-type domain-containing protein)
- htz-1 (Histone H2A.V)
- ceh-22 (Homeobox domain-containing protein;Homeobox protein ceh-22)
- cec-4 (Chromo domain-containing protein cec-4)
- fcd-2 (FANCD2)
- gad-3 (putative aldehyde oxidase gad-3)
- wsp-1 (CRIB domain-containing protein)
- ash-2 (B30.2/SPRY domain-containing protein;Set1/Ash2 histone methyltransferase complex subunit ash-2)
- hpl-1 (Chromobox protein homolog hpl-1)
- wdr-5.2 (WD repeat-containing protein wdr-5.2)
- tra-1 (Sex-determining transformer protein 1)
- jmjd-3.1 (JmjC domain-containing protein;Lysine-specific demethylase jmjd-3.1)
- lin-11 (Protein lin-11)
- morc-1 (ATPase morc-1)
- cec-3 (Chromo domain-containing protein cec-3)
- damt-1 (DNA N6-methyl methyltransferase)
- rbr-2 (Lysine-specific demethylase rbr-2)
- set-1 (Histone-lysine N-methyltransferase set-1;SET domain-containing protein)
- nurf-1 (Bromo domain-containing protein;Bromodomain-containing protein;DDT domain-containing protein;Nucleosome-remodeling factor subunit NURF301;Nucleosome-remodeling factor subunit NURF301-like)
- sams-1 (putative S-adenosylmethionine synthase 1)
- hpl-2 (Chromobox protein homolog hpl-2)
- let-418 (Protein let-418)
- lys-4 (LYSozyme)
- unc-4 (Homeobox protein unc-4)
- lig-4 (DNA ligase IV)
- lsy-27 (Zinc finger protein lsy-27)
- set-25 (Histone-lysine N-methyltransferase set-25)
- dpy-7 (Cuticle collagen dpy-7)

Set: histone methylation (GO:0016571)
